Gene list: PMC5927721 F1
Species: Homo sapiens
Database: Enrichr library PFOCR Pathways 2023
Study: PMC5927721
Set type: genes read from a pathway figure of a published paper
Resource: https://pfocr.wikipathways.org/

Genes (11):
BAD, FOXO1, GRB2, GSK3B, IGF1R, IRS2, MTOR, RICTOR, SHE, TSC1, TSC2
